# PMC7726486-mmc3.xlsx-Sheet1-Table S2 Differentially Expressed Genes In ZFP-VPR-362 Samples ZKSCAN7

Organism: Homo sapiens
Source: Enrichr library Rummagene transcription factors
Set type: gene sets mined from supplementary tables of open-access papers
Resource: https://rummagene.com/

Genes (188):
UNC13D, EBF1, IFI27, TNS2, CAMK2A, RNASE10, HRCT1, ENPP6, PMEL, SLC1A6, CFAP90, TTC9B, PAQR7, UBASH3B, GFI1B, CLDN7, LSP1, STRA6, CACNB3, TMEM239, DOC2B, INSRR, CNRIP1, LAMA4, CD1D,
DPEP1, DHRS2, SULT1A1, ADAMTS4, CFAP74, BCAN, PLD5, STMN2, ZNF467, PRRX1, VSTM2B, CDH22, RIPOR3, SSX8P, OLFML3, JPH2, TNFSF9, SLC17A7, TRANK1, SSX2B, LRRC4B, SEPTIN4, ASL, TBX18, CLEC4F,
ERMAP, NRXN2, FCGR2A, SELENBP1, LAG3, P2RX1, LGALS4, SEMA5A, OLFML2B, C3, FXYD6, CRHR1, NOS3, SCARF1, IGFN1, TBATA, SLC4A9, CYP4F12, PLEKHA4, ABI3, CLIC5, LRRC36, PRL, RYR2, IFI27L1,
CTNNA2, IGF2, LTBR, LHX2, WNT6, GNG11, SSX6P, SULT1A3, FST, SULT1A2, GPHA2, TNNI2, PRSS35, LAPTM5, CFAP46, ONECUT3, PTPRN2, IFI27L2, NXPH4, CAPN13, UPK1B, FXYD6P3, TMEM52, IGFBP6, CYP4F2,
SSX9P, ADGRG6, IGSF1, S100A16, ADGRG3, SLC6A19, LRMDA, RASGRF1, CCDC141, CACNA1I, SACK1F, CDH24, SSX4B, ABCG5, INHBE, PPP1R18, SEMA5B, SSX4, CYP4F11, AK1, PKP1, HOXD12, CRABP2, TMEM35A, APOH,
SLC38A5, SLC8A2, OTOG, SSX1, CDH18, ANKRD34C, ALOX15, NPTX1, RIPOR2, GFRA2, PRSS22, EVA1B, MUC19, NGFR, C1QTNF4, CDH11, ATP1A2, INHBA, FMNL3, AURKC, GRIK5, DAB2, SPARC, PAMR1, PAX2,
SSX7, CPXM1, ATP2B2, LINC02210-CRHR1, SULT1A4, NFASC, SSX2, RASSF6, NID1, SPN, PRRT2, COL16A1, CST3, IL2RB, PLXNA4, GP2, MYH7, MYH6, COL3A1, CORO2B, EMP1, FCRLB, PROX1, PTMS, CA12,
EGR4, SSX3, SYTL2, SCUBE1, SSX5, PRKCB, TMEM151B, SRL, CABP7, CSF3, RAB3B, TNNT3, SCN7A

Study: PMC7726486
